# PCGF2 (polycomb group ring finger 2)

Organism: Homo sapiens
Source: ChEA3 tissue library, retina
Content: genes co-expressed with the factor in samples of this tissue

Co-expressed genes (300):
CTDNEP1, SF3A2, PCBP1, RAB5C, PRAF2, ZDHHC9, MAPK7, HECTD3, FGD1, PTPN23, RPL28, CCDC97, SEC14L1, MAGED1, CSNK1D, MLLT1, TRAPPC1, TADA3, UBE2V1, DESI1, SKI, CHTF8, PIK3R2, AGPAT1, AKT1S1,
SLC35A4, CYB5R3, WIPF2, GRAMD1A, TBC1D10B, MED15, RNF167, RELA, SYMPK, CAPNS1, PPP1R11, GIT1, FLOT2, CARM1, SLC25A1, EPS15L1, NME4, SCAMP4, PRKCSH, TGFB1, PLPPR2, CRTC2, BCKDK, SETD1A, GYS1,
STRN4, CRAT, NECTIN2, ZNF580, ACTMAP, SELENON, EPHX1, RPS16, KMT2B, NKIRAS2, PACS1, NANOS3, RFX1, DLGAP4, TBC1D13, YIPF3, MRPS6, TXN2, SOX12, FOXP4, SUPT6H, CASTOR1, BCR, XRCC1, TMEM214,
SAMD10, PCDHGC3, TCF25, PSME3, PIAS3, TTYH3, PRKACA, UBA1, PRR12, RNASEK, MAP2K7, MPND, TMEM143, ZMIZ2, RARA, ZFAND3, ZNF444, TMEM184B, PELP1, LYPLA2, TMUB2, SEC24C, HPS1, IQSEC2, CHERP,
PTOV1, ERCC2, HDAC10, EMD, BANF1, COASY, MIEN1, LRFN3, CIC, RAB1B, POLDIP2, PPARD, ARAF, ZMYM3, CDK16, R3HDM4, ZNF579, ERCC1, CTF1, NCOR2, ZNF581, PDZD11, SH3GL1, PHF23, SF3B4,
SCAMP2, SNAPC2, PGLS, RNF26, EIF3D, ZNF628, NPRL3, BRK1, ZBTB45, SLC9A1, CDPF1, SUFU, BET1L, SAMD4B, LRRC41, RNF123, NCSTN, PSENEN, RAB11B, RPL18, ANKRD52, DPAGT1, SHB, RFXANK, MGRN1,
TSC2, SREBF2, CD276, FAM234A, TRAF7, SAMM50, GABARAP, PTPA, QARS, SHBG, MRPL45, DLST, VAT1, AP2M1, MED25, MSRB1, CCDC61, ZFYVE1, NCKAP5L, USB1, KPTN, TMEM219, MYL6B, NRSN2, CTSD,
RNPEPL1, BAHD1, AAR2, NHSL3, ALG12, HNRNPUL1, SLC38A12, PRRC2A, NUCB1, YBEY, RXRB, MVB12A, ENTREP3, MANBAL, ZNF575, SERF2, RNF185, DOK4, STARD3, SRC, BAG6, SNX17, ARMCX6, UBE2L3, SIX5,
CTD-2369P2.12, TM9SF4, OST4, ATP5PO, CERS2, ERG28, SLC25A23, HM13, TMEM150A, CNN2, VSIG10L, SPG21, PTPN1, ZNF358, DAZAP2, HIRA, CUTA, WIZ, ERBB2, ARHGAP23, MAN2B1, ABCC1, PYGO2, CSTB, UNC45A,
TMEM86B, HOMER3, GSTT2B, PAF1, TFG, LMF2, SCAF1, TLDC2, PTTG1IP, DAD1, CTA-963H5.5, DYNLL1, SIDT2, NXN, SORBS3, BABAM1, UBAC2, MOSPD3, AP2A1, NSDHL, DDA1, TPP1, CIZ1, SSH3, SUPT5H,
TATDN2, CLPTM1, ARAP1, DNAJC4, SNX12, RAB34, OXA1L, AC018755.16, TMEM256-PLSCR3, ZC3H3, ATF6B, NSMF, SLC9A8, PRCC, CS, DCTD, NAGA, ORAI3, ERGIC3, PDK2, PGD, ELOVL1, PSKH1, AC112497.1, MPDU1,
CAPN1, RRAGA, ARHGAP1, ATP13A1, DAP, EIF3C, LSS, ATP5PBP5, PIGT, RP11-326A19.5, HS1BP3, ARL2BP, SLC67A1, ZNF524, PIANP, MAP2K2, HSD17B14, AP003419.11, RP11-673E1.3, CTDSP1, PRKD2, DVL3, MARVELD1, INF2, VAC14
